Organism: Homo sapiens
Source: Harmonizome dataset Sanger Dependency Map Cancer Cell Line Proteomics
Set type: cell line
Association: gene-cell line associations by differential expression of genes across cell lines
Measurement: protein expression by mass spectrometry

Higher abundance (99):
LOC100421265, MRPS14, TCOF1, C11orf98, HSD17B10, ZMPSTE24, CACTIN, RAB39A, ANK1, FASTKD4, NUP188, MGST1, GCLM, GET4, PPP6R3, AURKB, FLII, FNBP1, USE1, PRKAR1B, HS1BP3, TRMT10C, POMT2, AGPS, STX17,
DHX34, DTYMK, G6PD, CHD3, AAAS, NIFK, HIGD2A, NAA25, GLYR1, FBXO28, KMT2B, PPP1R9B, CRIPT, RSL24D1, NOL9, YTHDC1, YLPM1, BRMS1, INTS1, MRPS5, MMP7, MBOAT7, NKRF, ACSL3, PPIF,
NOP2, FUNDC2, NDUFB6, C1orf52, MIMS1, HMOX2, MRPS34, UBXN4, NAT10, DDX47, GLE1, BRIX1, DNAJC10, GHITM, ATP6AP1, AHSG, KDM2A, POP1, PARS2, SRCAP, MRPS23, H1-1, RPS15, SPCS2, MRPL14,
MRRF, WDR75, TFAP4, HERPUD2, RPL26, EBNA1BP2, SLC12A7, MRPS16, DECR2, YARS2, TMOD1, SLC25A10, BCAP31, MRPS26, EMID1, MRPS12, PDCD6, COX7A2L, MRPL22, ZC3H18, DDX56, DNAJC19, URB2, LPCAT2

Lower abundance (96):
- ABAT (4-aminobutyrate aminotransferase)
- ACO1 (aconitase 1)
- ACTR1A (actin related protein 1A)
- ADAP1 (ArfGAP with dual PH domains 1)
- AGL (amylo-alpha-1,6-glucosidase and 4-alpha-glucanotransferase)
- AGO2 (argonaute RISC catalytic component 2)
- ALDH3B1 (aldehyde dehydrogenase 3 family member B1)
- ARHGAP4 (Rho GTPase activating protein 4)
- BECN1 (beclin 1)
- BLOC1S1 (biogenesis of lysosomal organelles complex 1 subunit 1)
- BLOC1S3 (biogenesis of lysosomal organelles complex 1 subunit 3)
- BLOC1S4 (biogenesis of lysosomal organelles complex 1 subunit 4)
- C11orf58 (chromosome 11 open reading frame 58)
- C2CD2L (C2CD2 like)
- CBX1 (chromobox 1)
- CBX4 (chromobox 4)
- CDC16 (cell division cycle 16)
- CIC (capicua transcriptional repressor)
- CIRBP (cold inducible RNA binding protein)
- COPS5 (COP9 signalosome subunit 5)
- CRIP2 (cysteine rich protein 2)
- CYP24A1 (cytochrome P450 family 24 subfamily A member 1)
- DCTN4 (dynactin subunit 4)
- DGKA (diacylglycerol kinase alpha)
- DHX29 (DExH-box helicase 29)
- DPYSL3 (dihydropyrimidinase like 3)
- DR1 (down-regulator of transcription 1)
- DRAP1 (DR1 associated protein 1)
- EFNB1 (ephrin B1)
- EPN1 (epsin 1)
- EXOC7 (exocyst complex component 7)
- FGFRL1 (fibroblast growth factor receptor like 1)
- FKBP7 (FKBP prolyl isomerase 7)
- FRA1D (fragile site, aphidicolin type, common, fra(1)(p22))
- FUOM (fucose mutarotase)
- GAL (galanin and GMAP prepropeptide)
- GATA6 (GATA binding protein 6)
- GNAT2 (G protein subunit alpha transducin 2)
- GPALPP1 (GPALPP motifs containing 1)
- GPD1L (glycerol-3-phosphate dehydrogenase 1 like)
- GPX4 (glutathione peroxidase 4)
- GXYLT1 (glucoside xylosyltransferase 1)
- HKDC1 (hexokinase domain containing 1)
- HPCAL1 (hippocalcin like 1)
- IAH1 (isoamyl acetate hydrolyzing esterase 1 (putative))
- IFI16 (interferon gamma inducible protein 16)
- IFT20 (intraflagellar transport 20)
- KDM1B (lysine demethylase 1B)
- KLC1 (kinesin light chain 1)
- KLHL40 (kelch like family member 40)
- KRT15 (keratin 15)
- L1RE1
- LOC100131795
- LRP1 (LDL receptor related protein 1)
- LRRC37A5P (leucine rich repeat containing 37 member A5, pseudogene)
- MED12 (mediator complex subunit 12)
- MICALL2 (MICAL like 2)
- MPHOSPH8 (M-phase phosphoprotein 8)
- MZT2B (mitotic spindle organizing protein 2B)
- NHLRC2 (NHL repeat containing 2)
- NHS (NHS actin remodeling regulator)
- NIT1 (nitrilase 1)
- NTF3 (neurotrophin 3)
- OXLD1 (oxidoreductase like domain containing 1)
- PCNT (pericentrin)
- PDLIM2 (PDZ and LIM domain 2)
- PLCD3 (phospholipase C delta 3)
- POFUT2 (protein O-fucosyltransferase 2)
- PPM1F (protein phosphatase, Mg2+/Mn2+ dependent 1F)
- PRRC1 (proline rich coiled-coil 1)
- PSPC1 (paraspeckle component 1)
- RPRD1A (regulation of nuclear pre-mRNA domain containing 1A)
- RXRA (retinoid X receptor alpha)
- SEL1L (SEL1L adaptor subunit of SYVN1 ubiquitin ligase)
- SGPP1 (sphingosine-1-phosphate phosphatase 1)
- SIRT2 (sirtuin 2)
- SLU7 (spliceosome associated SLU7)
- SMAD4 (SMAD family member 4)
- SNUPN (snurportin 1)
- SPANXB1 (SPANX family member B1)
- SRP72 (signal recognition particle 72)
- SRSF4 (serine and arginine rich splicing factor 4)
- SSB (small RNA binding exonuclease protection factor La)
- TAGLN (transgelin)
- TBCD (tubulin folding cofactor D)
- TCAF1 (TRPM8 channel associated factor 1)
- TCEA1 (transcription elongation factor A1)
- TFAP2C (transcription factor AP-2 gamma)
- TNFRSF10A (TNF receptor superfamily member 10a)
- TPCN1 (two pore segment channel 1)
- TRIM26 (tripartite motif containing 26)
- TTI2 (TELO2 interacting protein 2)
- TTTY16 (testis expressed transcript, Y-linked 16)
- VPS51 (VPS51 subunit of GARP complex)
- ZC3H7A (zinc finger CCCH-type containing 7A)
- ZFAND5 (zinc finger AN1-type containing 5)

Set: PC-14
Link: https://cellmodelpassports.sanger.ac.uk/passports/SIDM00237
